Kinase: NRBP1 (nuclear receptor binding protein 1)
Species: Homo sapiens
Database: KEA3, HIPPIE library
Content: binding partners from HIPPIE

Interacting proteins (27):
- CD2AP (CD2 associated protein)
- SART3 (spliceosome associated factor 3, U4/U6 recycling protein)
- RIF1 (replication timing regulatory factor 1)
- RPE (ribulose-5-phosphate-3-epimerase)
- TSC22D2 (TSC22 domain family member 2)
- MLF1 (myeloid leukemia factor 1)
- FAM117B (family with sequence similarity 117 member B)
- LRIF1 (ligand dependent nuclear receptor interacting factor 1)
- DNA2 (DNA replication helicase/nuclease 2)
- TSC22D1 (TSC22 domain family member 1)
- TSC22D3 (TSC22 domain family member 3)
- BPGM (bisphosphoglycerate mutase)
- ELP2 (elongator acetyltransferase complex subunit 2)
- ELOB (elongin B)
- RIBC2 (RIB43A domain with coiled-coils 2)
- DRC5 (dynein regulatory complex subunit 5)
- DYNLT1 (dynein light chain Tctex-type 1)
- TK1 (thymidine kinase 1)
- GSK3B (glycogen synthase kinase 3 beta)
- RAC3 (Rac family small GTPase 3)
- CA10 (carbonic anhydrase 10 (inactive))
- COPS5 (COP9 signalosome subunit 5)
- CDKN1A (cyclin dependent kinase inhibitor 1A)
- GADD45A (growth arrest and DNA damage inducible alpha)
- ELOC (elongin C)
- TSC22D4 (TSC22 domain family member 4)
- PPP1CC (protein phosphatase 1 catalytic subunit gamma)
